Organism: Rattus norvegicus
Source: Gene Ontology annotations
Aspect: biological process
Evidence codes: IEP expression pattern

Genes annotated directly (1):
- Lepr (leptin receptor): involved in, IEP PMID:12928006

GO term: cellular response to acetate
Any process that results in a change in state or activity of a cell (in terms of movement, secretion, enzyme production, gene expression, etc.) as a result of an acetate stimulus.
Identifier: GO:0071311
Parent terms: is a response to acetate; is a cellular response to oxygen-containing compound
